Organism: Homo sapiens
Source: ChEA3 tissue library, liver
Content: genes co-expressed with the factor in samples of this tissue

Co-expressed genes (300):
STMP1, SVIP, ZNF271P, BEX3, LYPLAL1, EMC3, ANKRD55, GNG11, PF4, RP11-1180F24.1, TNNC2, NAT8B, CARD16, PPBPP2, PTCRA, RP11-628J14.1, MPIG6B, BEND2, TRAPPC3L, CMTM5, TRAPPC1, F13A1, OST4, LY6G6F, TREML1,
GP9, AC007906.1, TMEM40, AP000705.8, SPX, INKA1, ENKUR, NRGN, CAVIN2, RGS10, FRMD3, SH3BGRL, ACCSL, GGTA1P, TPT1P4, CLK3P2, FAM81B, BANK1, ACRBP, PIP4P2, GP6, CXCR2P1, MAP3K7CL, LIMS1, TRBV7-5,
CCDC175, LMOD3, PDE6H, PVALB, TMEM91, AGBL5, ARMC3, CCT6A3P, GRAP2, ALOX12, MED12L, CCT6A2P, SLA2, DNAH12, SELP, TRPC2, RP11-142C4.4, PXT1, RRM2P3, WHAMMP2, AP1S2, MARCKSL1P2, RAB4A, METTL21EP, RP3-370M22.8,
TRAPPC2, CCL5, RP11-142C4.5, SCGB1C2, GP1BA, NT5C3A, RGS6, CFAP161, GLYATL1P1, ZNF185, PRUNE1, AKAP19, TLR5, GUCY1B1, CMC2, SH3BGRL2, NT5C3AP1, UBXN11, ZFAND1, DNM3, LGALS12, ELOVL7, ITGA2B, MMD, TUBA8,
GLYATL1P2, LY6G5C, MARCHF2, E2F6P4, CIDECP1, DDX11L1, EFHC2, MLH3, VN1R110P, GPR55, GNG8, SKAP2, PTP4A2P2, TLK1, PLAAT1, RP11-179A10.2, GSTA6P, RP11-578F21.9, OR2B6, SCFD2, DYTN, TUBB1, GLA, H2AC6, RD3L,
RARRES2P4, MAX, GP1BB, CARD19, ATL1, CPNE5, DAPP1, SLC18A2, SWI5, CD226, FTH1P20, CTD-3214H19.16, TRBV7-4, LOXHD1, CPNE4, RP11-550F7.1, PPBP, PIP4K2A, PRR29, TMC1, PF4V1, ESAM, TM6SF1, P2RY12, BPIFB3,
PCNP, C12orf76, MPL, TRBV28, JSRP1, LSMEM1, OR2L13, MIR1199, PSTPIP2, PLEKHA8P1, RAB37, PCP2, OR2B2, MCUR1, RSU1, NDUFA6, HNRNPA1P40, TBPL1, KIF2A, HACD4, ZGLP1, RPL23AP37, M1AP, GP5, RGS18,
FKBP1C, SCGB1C1, FAM30C, CRBN, TRBV7-2, SMIM5, CATSPER1, RP11-420K14.3, RSPH14, ZNF365, DDX11L9, DDX11L16, CTC-435M10.3, RNF212B, ASS1P1, WFDC3, CETN4P, CYP2F2P, LGALSL, DDX11L2, PRKAR2B, AP003068.18, AL356053.1, GTF3C6, NEXN,
LSM1, TRBV5-4, DYNLRB1, MORC1, DIMT1, PTGES3L, PLA2G12A, ZNF438, RBX1, PDCD10, NCBP2L, ARPC1B, ZMYND12, TP53TG3D, DGKG, ACSBG1, SNAP23, TMEM50A, FTH1P7, EGF, DRC7, MFSD1, DERA, SNN, RSPH9,
ARHGAP6, ZNF385D, SERF2, C2orf68, BET1, ZCCHC17, LAMTOR1, ASB8, ARHGAP18, ROPN1L, CAPN11, SEC14L5, MYZAP, UBE2F, AQP10, P2RX1, SLC6A4, LANCL3, YPEL5, ARL6IP5, MAGOHB, WHAMMP3, FYB1, LY6G6D, CABP5,
TMEM140, AF146191.1, AC006509.7, PRTFDC1, KIF28P, H3-3A, NDUFAF3, ANKDD1B, GNAZ, CHRNA2, PTGS1, TTC33, SBSPON, GLYATL2, ARMCX6, STON2, ITGB3, DDX11L10, H1-6, GET1, GLRA4, RP11-420K14.2, MTURN, SRSF8, CMTM2,
CCDC7, HEXIM2, TREML3P, AC097711.1, PCMTD1, TMSB15A, FREM3, CNTD1, AP000580.1, FAM30B, FO538757.2, TXNL4B, RP3-399J4.1, METTL22, TRPC6, NIPSNAP3B, GABARAPL2, ISCU, POC1B, PCMT1, VAMP7, DAMA-236L13.19, ITM2A, TZMP1, MTHFD2L

Transcription factor: CAMTA1 (calmodulin binding transcription activator 1)
